Organism: Homo sapiens
Source: Rat Genome Database disease ontology annotations
Further genes annotated only to more specific terms: 8358
Evidence codes: EXP inferred from experiment; IAGP association of genotype and phenotype; IDA direct assay; IEP expression pattern; IMP mutant phenotype; ISO sequence orthology; TAS traceable author statement

Genes annotated directly (116):
- ABCC9 (ATP binding cassette subfamily C member 9): EXP from CTD PMID:23104009
- AKR1B1 (aldo-keto reductase family 1 member B): EXP from CTD PMID:23146748
- AKR1B10 (aldo-keto reductase family 1 member B10): EXP from CTD PMID:23146748
- AKR1C1 (aldo-keto reductase family 1 member C1): EXP from CTD PMID:16338060
- AKR1C3 (aldo-keto reductase family 1 member C3): EXP from CTD PMID:16338060
- AMHR2 (anti-Mullerian hormone receptor type 2): IEP PMID:17988723
- APC (APC regulator of Wnt signaling pathway): ISO PMID:24474556
- ARID1A (AT-rich interaction domain 1A): EXP from CTD PMID:23104009
- BCL2 (BCL2 apoptosis regulator): severity, IEP PMID:18386458
- BIRC5 (baculoviral IAP repeat containing 5): EXP from CTD PMID:19363521
- CALB2 (calbindin 2): IEP PMID:18604736
- CCL2 (C-C motif chemokine ligand 2): EXP from CTD PMID:17380299
- CCND1 (cyclin D1): EXP from CTD PMID:29232554; IEP PMID:18306533
- CD44 (CD44 molecule (IN blood group)): IDA PMID:16308159 | disease progression, IEP PMID:14658589
- CD46 (CD46 molecule): IEP PMID:10637067
- CDH1 (cadherin 1): EXP from CTD PMID:8075649
- CDK2 (cyclin dependent kinase 2): disease progression, IEP PMID:17483252
- CDK4 (cyclin dependent kinase 4): disease progression, IEP PMID:14648178
- CDKN1A (cyclin dependent kinase inhibitor 1A): IEP PMID:16837908 | susceptibility, IAGP PMID:15099969
- CDKN1B (cyclin dependent kinase inhibitor 1B): IEP PMID:15188025
- CDKN1C (cyclin dependent kinase inhibitor 1C): EXP from CTD PMID:22064387
- CDKN2A (cyclin dependent kinase inhibitor 2A): severity, IEP PMID:16837908
- CDKN2B (cyclin dependent kinase inhibitor 2B): IAGP PMID:23361049
- CHD4 (chromodomain helicase DNA binding protein 4): EXP from CTD PMID:23104009
- CHFR (checkpoint with forkhead and ring finger domains): EXP from CTD PMID:17143476
- CNR1 (cannabinoid receptor 1): EXP from CTD PMID:29805589
- CNR2 (cannabinoid receptor 2): EXP from CTD PMID:29805589
- CTNNA1 (catenin alpha 1): disease progression, IEP PMID:16803534
- CTNNB1 (catenin beta 1): IEP PMID:17349568; TAS PMID:19078924 | disease progression, IEP PMID:16803534
- CXCL8 (C-X-C motif chemokine ligand 8): EXP from CTD PMID:17380299
- CYP11A1 (cytochrome P450 family 11 subfamily A member 1): EXP from CTD PMID:23200943
- DCN (decorin): EXP from CTD PMID:16804899
- DNMT1 (DNA methyltransferase 1): IEP PMID:15721400
- DNMT3B (DNA methyltransferase 3 beta): IEP PMID:15721400
- EGF (epidermal growth factor): severity, IEP PMID:25416211
- EP300 (EP300 lysine acetyltransferase): EXP from CTD PMID:23104009
- ERBB2 (erb-b2 receptor tyrosine kinase 2): TAS PMID:19078924 | disease progression, IEP PMID:18202752 | severity, IAGP PMID:17945336
- ERBB3 (erb-b2 receptor tyrosine kinase 3): IEP PMID:10537356
- ERBB4 (erb-b2 receptor tyrosine kinase 4): IEP PMID:10537356
- ERCC2 (ERCC excision repair 2, TFIIH core complex helicase subunit): susceptibility, IAGP PMID:26349749
- ESR1 (estrogen receptor 1): EXP from CTD PMID:24185510
- ESR2 (estrogen receptor 2): EXP from CTD PMID:25437045
- EZH2 (enhancer of zeste 2 polycomb repressive complex 2 subunit): EXP from CTD PMID:21903722
- FBXW7 (F-box and WD repeat domain containing 7): EXP from CTD PMID:23104009
- FGFR2 (fibroblast growth factor receptor 2): EXP from CTD PMID:21936542; IAGP PMID:18552176 | susceptibility, IAGP PMID:18785201
- FHIT (fragile histidine triad diadenosine triphosphatase): IEP PMID:10873085
- FLT1 (fms related receptor tyrosine kinase 1): disease progression, IEP PMID:10831352 | severity, IEP PMID:12485477
- GSK3B (glycogen synthase kinase 3 beta): treatment, IMP PMID:23941783
- HDAC1 (histone deacetylase 1): disease progression, IEP PMID:18714364
- HDAC2 (histone deacetylase 2): disease progression, IEP PMID:18714364
- HNF1B (HNF1 homeobox B): EXP from CTD PMID:39887605
- HOXA10 (homeobox A10): EXP from CTD PMID:21670700
- HOXA11 (homeobox A11): EXP from CTD PMID:16804899
- HSD17B2 (hydroxysteroid 17-beta dehydrogenase 2): EXP from CTD PMID:23200943
- IGF1R (insulin like growth factor 1 receptor): EXP from CTD PMID:21442237
- IGFBP3 (insulin like growth factor binding protein 3): IEP PMID:15159305
- INHA (inhibin subunit alpha): IEP PMID:15745937
- JAG1 (jagged canonical Notch ligand 1): IEP PMID:18691378
- JAZF1 (JAZF zinc finger 1): EXP from CTD PMID:18264096
- KDR (kinase insert domain receptor): IEP PMID:12485477 | disease progression, IEP PMID:11745191
- KRAS (KRas proto-oncogene, GTPase): IAGP PMID:19960433; TAS PMID:19078924
- LASP1 (LIM and SH3 protein 1): EXP from CTD PMID:28232485
- LNPEP (leucyl and cystinyl aminopeptidase): IEP PMID:15491750
- MAP3K4 (mitogen-activated protein kinase kinase kinase 4): EXP from CTD PMID:23104009
- MAPK3 (mitogen-activated protein kinase 3): treatment, IDA PMID:24917306
- MET (MET proto-oncogene, receptor tyrosine kinase): ISO PMID:11719459
- MIR200C (microRNA 200c): EXP from CTD PMID:22569286
- MLH1 (mutL homolog 1): TAS PMID:19078924
- MLH3 (mutL homolog 3): EXP from CTD
- MMP2 (matrix metallopeptidase 2): disease progression, IEP PMID:17009991
- MSH2 (mutS homolog 2): IAGP PMID:17925543; IEP PMID:11920468
- MSH3 (mutS homolog 3): EXP from CTD
- MSH6 (mutS homolog 6): EXP from CTD PMID:10508506; TAS PMID:19078924
- MTHFR (methylenetetrahydrofolate reductase): EXP from CTD PMID:17301261
- MYC (MYC proto-oncogene, bHLH transcription factor): EXP from CTD PMID:26656844
- NCAPG (non-SMC condensin I complex subunit G): EXP from CTD PMID:34480403
- NFE2L2 (NFE2 like bZIP transcription factor 2): EXP from CTD PMID:20530669
- NRIP1 (nuclear receptor interacting protein 1): EXP from CTD PMID:27348297
- OGG1 (8-oxoguanine DNA glycosylase): IAGP PMID:22271435
- PAWR (pro-apoptotic WT1 regulator): EXP from CTD PMID:15877079
- PGR (progesterone receptor): EXP from CTD PMID:23200943
- PHB1 (prohibitin 1): IEP PMID:10421803
- PIK3CA (phosphatidylinositol-4,5-bisphosphate 3-kinase catalytic subunit alpha): TAS PMID:19078924
- PIK3CB (phosphatidylinositol-4,5-bisphosphate 3-kinase catalytic subunit beta): IEP PMID:17427168
- PLXNA3 (plexin A3): EXP from CTD PMID:21933904
- POLD1 (DNA polymerase delta 1, catalytic subunit): EXP from CTD PMID:23263490
- PTEN (phosphatase and tensin homolog): EXP from CTD PMID:12888921; IAGP PMID:9354433; IAGP PMID:9765621; 1 more | severity, IEP PMID:17317031
- PTGS2 (prostaglandin-endoperoxide synthase 2): disease progression, IEP PMID:18416056
- RB1 (RB transcriptional corepressor 1): IEP PMID:14648178
- RNF144B (ring finger protein 144B): EXP from CTD PMID:29724995
- RNF43 (ring finger protein 43): EXP from CTD PMID:25344691
- SEMA3B (semaphorin 3B): EXP from CTD PMID:21933904
- SEMA3F (semaphorin 3F): EXP from CTD PMID:21933904
- SIX1 (SIX homeobox 1): EXP from CTD PMID:27259717
- SKP2 (S-phase kinase associated protein 2): IEP PMID:15220466
- SOCS3 (suppressor of cytokine signaling 3): EXP from CTD PMID:16804899
- SPINK1 (serine peptidase inhibitor Kazal type 1): IEP PMID:9891532
- SPOP (speckle type BTB/POZ protein): EXP from CTD PMID:23104009
- SRD5A2 (steroid 5 alpha-reductase 2): EXP from CTD PMID:23200943
- SRSF10 (serine and arginine rich splicing factor 10): EXP from CTD PMID:21072693
- ST14 (ST14 transmembrane serine protease matriptase): disease progression, IEP PMID:19443387
- STAR (steroidogenic acute regulatory protein): EXP from CTD PMID:23200943
- STAT3 (signal transducer and activator of transcription 3): IEP PMID:17311011
- SULT1A1 (sulfotransferase family 1A member 1): IAGP PMID:18318428
- SULT2B1 (sulfotransferase family 2B member 1): EXP from CTD PMID:25437045
- SUZ12 (SUZ12 polycomb repressive complex 2 subunit): EXP from CTD PMID:18264096
- TERT (telomerase reverse transcriptase): IEP PMID:11078809
- TIMP3 (TIMP metallopeptidase inhibitor 3): disease progression, IEP PMID:12798711
- TNFSF10 (TNF superfamily member 10): EXP from CTD PMID:20071162
- TP53 (tumor protein p53): TAS PMID:19078924; ISO from CTD PMID:7955072
- TP73 (tumor protein p73): IAGP PMID:16928264 | susceptibility, IAGP PMID:15723718
- TRPV1 (transient receptor potential cation channel subfamily V member 1): EXP from CTD PMID:32751388
- TRPV2 (transient receptor potential cation channel subfamily V member 2): EXP from CTD PMID:32751388
- TSPYL2 (TSPY like 2): EXP from CTD PMID:23104009
- VEGFA (vascular endothelial growth factor A): EXP from CTD PMID:17380299
- ZEB1 (zinc finger E-box binding homeobox 1): EXP from CTD PMID:18622689

Shown not to apply (2):
- SULT1A1 : no association, IAGP PMID:18497059
- OGG1 : no association, IAGP PMID:22544315

Disease: Endometrial Neoplasms
Tumors or cancer of ENDOMETRIUM, the mucous lining of the UTERUS. These neoplasms can be benign or malignant. Their classification and grading are based on the various cell types and the percent of undifferentiated cells.
Identifier: DOID:9007715
Synonyms: Endometrial Neoplasm; neoplasm of endometrium; tumor of endometrium
Parent terms: is a endometrial disease; is a Uterine Neoplasms
Child terms with annotated genes: endometrial cancer (8442); endometrial stromal tumor (1); Endometrial Intraepithelial Neoplasia (1)
